# mitotic pre-replicative complex assembly

Organism: Homo sapiens
Source: Gene Ontology annotations
Aspect: biological process
Evidence codes: IDA direct assay

Any pre-replicative complex assembly involved in mitotic cell cycle DNA replication.

Genes annotated directly (1):
- CDT1 (chromatin licensing and DNA replication factor 1): involved in, IDA PMID:11125146

Identifier: GO:1902985
Synonyms: nuclear pre-replicative complex assembly involved in mitotic cell cycle; pre-replicative complex assembly involved in mitotic cell cycle DNA replication
Parent terms: is a pre-replicative complex assembly involved in nuclear cell cycle DNA replication; is a mitotic cell cycle process; part of mitotic DNA replication
